HLC1
Homo sapiens, Harmonizome dataset CCLE Cell Line Gene CNV Profiles

A immortal human cell line cell that has the characteristics: Lung adenocarcinoma (Cell Line Ontology, CLO_0050024)

Set type: cell line
Association: gene-cell line associations by copy number variation of gene across cell lines
Measurement: copy number variation by microarray

High copy number (40):
CAMK2D, ANK2, EXOSC2, PRDM12, FUBP3, RASSF9, CHSY3, TNC, ABL1, ANKRD13C, FGF7P3, SRSF11, RGPD4-DT, EFNA5, TTC4, CYB5R5, MRPL37, CDCP2, MIR4781, MROH7, MROH7-TTC4, TMEM59, LDLRAD1, ACOT11, PARS2,
TCEANC2, SSBP3, FAM151A, BSND, TMEM61, MIR4426, PCSK9, TTC22, COMMD10, DHCR24, MAP9, NPY2R, GUCY1B1, TDO2, ASIC5

Low copy number (231):
CAPN14, RAPGEF4, RCC2, SCOC, CPAMD8, SCOC-AS1, ZFYVE28, PRKG2, TGM5, IGSF3, HTR7P1, HEBP1, CPLX1, TAAR9, FDPSP2, VPS33B, TXNRD2, NPAS2, IRAG1-AS1, PPARGC1A, RYR3, FERMT1, STARD13, DTX2, TANK,
SLC28A1, LOC653486, UNC93B1, LHX4, HIRIP3, GCLC, LIMS1, KAZN, DERL3, MIF-AS1, MIF, LOC100128239, SLC2A11, TTC28, ADAMTS3, RPH3AL, SNX29P1, PLCE1, LINC00473, ATP2B3, DOCK9, GSG1L, DDX11-AS1, LOC150776, SERHL2,
RRP7BP, GAK, IDUA, SLC26A1, FGFRL1, LOC100288974, MYH9, B3GAT1-DT, SHISA9, LOC642423, IRAG1, LITATS1, SBF2, HLCS, SPRED2, FUT2BP, DOC2A, INO80E, SMARCB1, AGAP1, UGT2B17, TEK, TAOK2, CADM2, USP17L7,
USP17L2, FAM66D, DEFB130A, LOC100133267, RPL23AP53, AXDND1, MAPK4, TPRG1, CALHM1, STS, MRO, PLEKHH1, DGKQ, TMEM175, ME2, SLC75A1, SH3BP2, IGF1R, NCK2, PUDP, FOXA1, CRMP1, LRPAP1, HGFAC, HTT-AS,
FUT2, LOC100133461, MCF2L, ZNF609, NOP14, NOP14-AS1, KDM6A, NAA15, GRK4, ADRA2C, PDZD2, ELAC1, LINC00955, RGS12, DOK7, ADD1, TNIP2, TMEM128, LYAR, OTOP1, ZBTB49, NT5C1A, ZNF256, LINC01587, CHD7,
MSX1, MIR1284, FAM193A, RNF4, PVT1, MSANTD1, CYTL1, MIPOL1, SMAD4, SLX1A, SULT1A3, SLX1B, BOLA2B, SLX1B-SULT1A4, LOC613038, BOLA2, SULT1A4, LOC606724, SLX1A-SULT1A3, LOC388242, CALHM2, MEX3C, APOBEC3A, CFAP99, HPCAL4,
NSG1, STX18, ZSCAN1, LOC100128398, C19orf18, CRIPAK, MALT1, TACC3, TMEM129, SLBP, FAM53A, ASPNAT, NICOL1, HTT, FAM86EP, SMG1P2, TMED11P, RNF212, MIR876, ZNF418, SCD5, LOC100130872, SPON2, TRAK1, ZNF606,
MIR943, MIR873, PDCD11, MXD4, MIR4800, HAUS3, MAP2K4, RHCE, ZNF135, ZNF468, KCNB2, EVC, ZSCAN18, UVSSA, MAEA, NELFA, SCARNA22, LETM1, REXO6P, POLN, CTBP1-DT, STK10, FGFR3, PDPR, GALNT15,
STX18-AS1, NSD2, FLNA, USP18, EVC2, CYP2A6, LOC100129917, ATP5ME, SLC49A3, MYL5, PCGF3, CENPW, LRRC19, ZNF141, ZNF876P, ABCA11P, ZNF732, CLCN4, PDE6B, ZNF721, PLAA, PIGG, IFT74, HDAC9, CAAP1,
IFNK, C9orf72, CTBP1, FOXP1, EQTN, MOB3B
